Organism: Homo sapiens
Source: Harmonizome dataset DisGeNET Gene-Disease Associations
Set type: disease
Association: gene-disease associations curated from genetic association studies
Measurement: genetic association by data aggregation from genome-wide association and other genetic association studies

Genes (8):
GSK3B, CX3CR1, S100A8, CX3CL1, DEFB1, IFNG, MMP8, FDCSP

Gene set: Chronic Tonsillitis
Link: https://www.disgenet.org/browser/0/1/0/C0149517
